Corpus callosum dysgenesis hypopituitarism
Homo sapiens, Enrichr library Rare Diseases AutoRIF Gene Lists

Set type: genes associated with a disease
Resource: https://amp.pharm.mssm.edu/geneshot/

Genes (13):
CFC1, GAS1, GLI2, GPI, HESX1, IGHD, MOK, NODAL, POMC, SHH, TRH, ZIC2, ZIC3
